GO term: Golgi lumen acidification
Species: Saccharomyces cerevisiae S288C
Database: Gene Ontology annotations
Description: Any process that reduces the pH of the Golgi lumen, corresponding to an increase in hydrogen ion concentration.
Identifier: GO:0061795
Synonyms: Golgi apparatus lumen acidification
Parent terms: is a intracellular pH reduction
Aspect: biological process
Evidence codes: NAS non-traceable author statement

Genes annotated directly (16):
- VOA1 (Voa1p): involved in, NAS PMID:11948198
- VMA3 (H(+)-transporting V0 sector ATPase subunit c): involved in, NAS PMID:11948198
- VMA11 (H(+)-transporting V0 sector ATPase subunit c'): involved in, NAS PMID:11948198
- VMA7 (H(+)-transporting V1 sector ATPase subunit F): involved in, NAS PMID:11948198
- YPR170W-B (uncharacterized protein): involved in, NAS PMID:11948198
- VMA9 (H(+)-transporting V0 sector ATPase subunit e): involved in, NAS PMID:11948198
- VMA8 (H(+)-transporting V1 sector ATPase subunit D): involved in, NAS PMID:11948198
- VMA4 (H(+)-transporting V1 sector ATPase subunit E): involved in, NAS PMID:11948198
- VMA13 (H(+)-transporting V1 sector ATPase subunit H): involved in, NAS PMID:11948198
- VMA2 (H(+)-transporting V1 sector ATPase subunit B): involved in, NAS PMID:11948198
- VMA1 (H(+)-transporting V1 sector ATPase subunit A): involved in, NAS PMID:11948198
- VMA10 (H(+)-transporting V1 sector ATPase subunit G): involved in, NAS PMID:11948198
- VMA6 (H(+)-transporting V0 sector ATPase subunit d): involved in, NAS PMID:11948198
- STV1 (H(+)-transporting V0 sector ATPase subunit a): involved in, NAS PMID:11948198
- VMA5 (H(+)-transporting V1 sector ATPase subunit C): involved in, NAS PMID:11948198
- VMA16 (H(+)-transporting V0 sector ATPase subunit c''): involved in, NAS PMID:11948198

Complexes and other annotated entities (1):
- Vacuolar proton translocating ATPase complex, Golgi variant: involved in, NAS PMID:11948198
